positive regulation of natural killer cell cytokine production
Sus scrofa, Gene Ontology annotations

Any process that activates or increases the frequency, rate, or extent of natural killer cell cytokine production.

Identifier: GO:0002729
Synonyms: positive regulation of NK cell cytokine production; up regulation of natural killer cell cytokine production; up-regulation of natural killer cell cytokine production; upregulation of natural killer cell cytokine production
Parent terms: is a positive regulation of natural killer cell mediated immunity; is a positive regulation of cytokine production involved in immune response; is a regulation of natural killer cell cytokine production
Regulates: positively regulates natural killer cell cytokine production
Aspect: biological process
Evidence codes: IEA electronic annotation

Genes annotated directly (2):
- CLNK (cytokine dependent hematopoietic cell linker): involved in, IEA
- CD226 (CD226 molecule): involved in, IEA
